Transcription factor: THAP11 (THAP domain containing 11)
Organism: Homo sapiens
Source: ChEA3, ReMap ChIP-seq library
Content: genes near the strongest ChIP-seq peaks of the factor, merged over experiments

Putative targets (1150):
RENBP, HCFC1-AS1, HCFC1, TMEM187, NAA10, ARHGAP4, MIR3202-1, GSK3A, FBXL19, FBXL19-AS1, ERF, THAP11, NUTF2, CENPT, CCDC90B, LIN37, U2AF1L4, CTF1, PSENEN, BABAM1, BCL7C, TMEM115, NPRL2, IGFLR1, CYB561D2,
ZNF224, MIR762, HEXIM1, HEXIM2, ZMYND10, ZNF225, ZNF526, TMEM102, FGF11, CHRNB1, RNU6-902P, DEDD2, ANKLE1, ERVK3-1, ZSCAN22, HSPB6, PROSER3, USHBP1, CIC, TSNAXIP1, RANBP10, HDGF, MRPL24, PRCC, ZMYND10-AS1,
RASSF1, MEX3A, LAMTOR2, RAB25, LMNA, UBQLN4, DERL1, TBC1D31, RASSF1-AS1, ZNF284, MIR6806, SPEM2, TUSC2, PLCD3, ZNF223, MRPL34, ACBD4, ZFYVE1, HYAL2, TNNI3, TNNT1, MIR7975, ZNF234, PPP1R12C, DNAAF3,
NR2F6, AP2M1, ATG4A, DPM3, PAFAH2, HSPH1, LYSMD1, GSPT1, MAP2K6, ZNF527, SETMAR, FDPS, CNPY2, SLC35B4, SMIM30, ARV1, L3MBTL2, IFT70B, FYCO1, GATB, RIDA, SH2B1, SWT1, EIF2S2, FBXL9P,
SYMPK, SKP2, EXO1, CCP110, PPP2R3C, AP2S1, ZNF37A, EMSY, PNKD, FBXW11, MRPL42, EIF1B, TRMT1L, DNM1L, CEP290, ADAT1, DFFA, CCDC191, THRAP3, HSD11B1L, ARSK, FTSJ1, SH2D6, GPKOW, TTC33,
TMEM59, TMEM208, SMARCAL1, ITCH, RPS13, ZNF862, PPP6C, ZNF341-AS1, C12orf43, RETSAT, EIF1B-AS1, TMEM43, ZCCHC8, SNX17, UBE2V1, LGMN, PPCDC, DNAJC17, ZNF589, LMBRD2, PPRC1, EML6, COPS7B, ZNF169, PSMD10,
TCEANC2, VEZT, ZNF337, C19orf44, BIVM, EIF2B4, INTS9, ACP6, SNHG16, RBM6, AFG1L, INPP5B, TNFAIP1, IFT20, STARD10, CSRNP2, FTO, SIRT2, NOP14, BUB1B, CNIH4, CALR3, ZNF133, VPS50, PSMA2,
HCFC1R1, FEM1A, SLC25A19, MED11, CIAO2A, POP1, TMEM161A, CHCHD6, UQCC4, AURKAIP1, TMEM70, ZSCAN20, TMEM109, CLEC16A, LSM10, ZNF605, ENOX2, CHFR, UNK, TMEM258, MIR4738, PDCD10, PAF1, FEN1, MTR,
CLPB, ZNF324B, HIGD2A, SIPA1L3, ITPR1, RPGRIP1L, PCM1, FASTKD1, UBE2H, CRTC2, MRPL32, TTC13, ATP5F1D, POGLUT2, USP48, RPL18A, INVS, SKIC3, LARS1, TOP3A, ITPR1-DT, HMBOX1, BUB3, NFKBIB, TIAL1,
BTRC, SRCAP, TOR1AIP2, TMTC3, COX7C, BOD1, ST3GAL2, CCDC163, SPEM1, CTU1, CHCHD4, DCAKD, SNX16, RPIA, SNX27, ERP44, PEMT, COPE, MRPL50, ASXL1, LMAN2, PPP1R12B, ZNF749, ENY2, PHB1,
ZNFX1, METTL26, VCPIP1, MMACHC, KBTBD6, APLF, ZNF189, CALCOCO1, PHF23, ZNF226, CHCHD3, DESI2, ING3, TSSC4, MAD2L1BP, EDEM3, PANK3, LINC00663, DDX49, AAMP, UBA1, ACTR1A, MIR611, NEDD8, GRK4,
UBR2, EXOC4, FBXO48, CHMP4B, AHSA1, TUFM, SNX1, WNK1, MED29, NUDCD1, GMPR2, NUP153, ZNF260, CTNS, RANGAP1, MITF, SMCR8, AP5S1, DSTYK, PEX14, ATL3, FGD6, RNU6-317P, FUT1, IZUMO1,
FGF21, SERPINI1, ELOC, GTPBP2, HSPA13, SEC11C, SGK3, NDC1, CWC22, VIPAS39, CAPG, FADS2, NEDD8-MDP1, MICOS13, ELMOD3, C8orf44, MTM1, SEL1L, MIR4730, MDH1, ATG4C, NOP16, MIR548AL, SMIM13, MCRIP2,
THOC6, ZNF500, SHPK, CEP57L1, ZNF146, ZFAS1, USP5, SNORD12C, IFRD2, ZNF140, RIC8B, C10orf143, FAM168A, ZFYVE19, CDCA3, HSP90B1, PGM2L1, RHO, WDR87, CDK5, CDK19, ARAP1, MIR4781, POLR1A, MEN1,
DDX23, PTCD3, RNU6-92P, CDC25C, RTEL1, SESN1, PRORP, CNOT1, ARPP19, FOXA3, PHF12, MIR3652, STMN3, ARHGAP9, RTEL1-TNFRSF6B, SLC4A2, ISG20L2, LINC02440, WBP2, TMEM143, SOX6, SNORD1C, SUFU, TRGV9, SYNGR4,
H3-3B, TFAP4, SNAP47-AS1, CA11, TSACC, SLC17A7, AIRIM, METTL25B, PNPLA6, GDE1, SNORD12B, BANP, CDCA8, SNORD14B, TRABD2B, DEXI, PIPOX, RNU6-1144P, SLC35A1, SNORD12, ORAI3, BPIFB1, OPRD1, MIR4721, PRPF19,
ZP1, EMILIN1, SNORA68, EGFLAM-AS3, GABARAP, SNORD14A, CTXN1, RNU6-1305P, PPM1N, RNU6-1043P, MS4A10, SNORD1B, RN7SL75P, CBARP, MIR6737, SNORD1A, MIR580, TOR1AIP1, CLDN6, MAL, ENDOV, RASIP1, DNMT3A, PDE6D, PHF2,
RNU4-27P, DNAJC18, CHPF2, ARHGAP33, SLC50A1, DVL2, PTGDR2, KHK, MIR4780, RPL36, HEPACAM2, SLC38A5, FAM53C, ZNF853, HYAL1, RGS14, TNFRSF12A, MAP7D1, CLDN15, EXTL3-AS1, RNU6-23P, HMX2, UNKL, LINC01370, TRAPPC3,
CYGB, UBE2T, ERCC1, CD244, NAA80, MIDN, HYAL3, USP32, PPP2R5B, RN7SKP74, PHKA2-AS1, EDC4, WFIKKN1, PKLR, ATG2A, MAP4K2, DBP, FIS1, YPEL4, EP300-AS1, LINC02155, KMT2B, ERCC5, NEK6, CDC6,
RNU5B-4P, ZNF444, CXCL16, KDM4B, ZMYND15, CLP1, CREB3L4, SNAPC2, GRM2, TESK2, RAB11FIP4, MIR1301, SCNM1, ALDH16A1, TIPE2, SLC39A1, OST4, NMT1, PIH1D1, MIR3133, RTN3, ASIC3, MIR6513, MON1A, SKAP1,
TINF2, DNAJB8-AS1, ZDHHC5, ZNF513, TMOD4, PPIG, TMEM132A, RABEPK, MIR4692, SLC9A5, UNC13D, GPBAR1, RN7SL597P, MIR671, RNU2-59P, NCBP3, ZNF132, GPHA2, ABCF3, ELP5, MED15, RTN2, KLHL22, H2AC21, BOLA1,
JAK3, CLDN9, DENND4B, STK40, RUSC1, SLC5A5, CCER2, LINC01730, FGL1, SNORA30, ZBTB38, LDB1, LINC02423, GNB3, CACNA1E, BICDL2, MARS1, SALL4, H2AC20, CTDNEP1, WDR90, H2BC21, NANOS2, MCOLN1, JMJD4,
TGFBR3L, EFNA1, RNU6-906P, TSHR, RNU6-468P, RARA, A1BG-AS1, TRGV8, LSMEM2, GTF3C2, RN7SL113P, RND1, MXRA8, RN7SL586P, DNAJB8, ZNRF1, INE1, SYT5, CA5A, MYPOP, IRF2BP1, TPI1, NINJ1, TIMM44, TFR2,
KDM3B, RNA5SP204, WDR59, H1-8, ZC3H7B, FCSK, BAAT, ERC2-IT1, DARS1, RUSC1-AS1, BCAT2, ITLN1, ZNF324, RSPH9, ZFP36, RNU6-444P, ZNF316, CS, MOSPD3, DARS1-AS1, RN7SL837P, DUSP7, TMCC2, SIGLEC9, TMEM97,
MIR130A, MIR324, MDP1, PITPNM3, MIR4519, TRGV10, RNU6-1062P, FOSB, MIR762HG, PAN2, CAMP, CEP128, CIRBP, IL23A, ERVFRD-1, LINC01569, RN7SL48P, ZDHHC12, HMX3, SV2A, MIF4GD, CTXND1, RNA5SP289, MIR4530, SETD1A,
SLC6A4, RN7SL261P, CHMP4A, MIR103A1, LY96, JTB, GALK1, NOLC1, CCDC86, TM7SF3, LINC02414, SEMA6C, MIR6872, DVL3, CLDN12, ZNF787, CCR3, SNAP47, C7orf25, GFY, DLG4, ATG16L2, AGBL5-IT1, SMYD1, ZNF358,
PTH2, LINC01448, FHOD1, SNORA63C, MIR1271, HOMER3-AS1, RBM27, ARRB2, MIR7-3, LRRC23, VASP, SMIM22, PPP1R14D, SEPTIN12, LINC02189, RNA5SP132, PLEKHG2, LINC02188, RINL, EXTL1, HOMER3, SLC35G6, DRC11L, DAPK2, VN1R1,
RN7SL566P, POLDIP2, VMA12, MIR6749, TMBIM1, MMP25, RN7SL230P, TRPM5, RNU2-56P, MIR7-3HG, ZNF446, MIR1908, WDR45, CD81-AS1, OASL, RNU6-416P, ACADVL, CORT, CERS1, FASTK, PRDX1, TRIM47, ECSCR, ZNF175, ARL10,
VPS41, PARP14, GDF1, CARD19, LINC00208, ATXN2L, BRSK1, CCDC154, RNU6-840P, RN7SL251P, PCOLCE-AS1, TRG-AS1, CCNL2, ZNF17, P3H3, CLDN7, EPS15L1, KLK14, ZNF8, COL8A2, CD81, TERF2IP, MIR328, MIR6758, A1BG,
RN7SL131P, CCR1, SEMA3B, HIVEP1, MS4A15, MIR4723, SEMA3B-AS1, GLRX3, UBE2N, RNU4-46P, HSPBP1, RNU6-1104P, RN7SL812P, TEX30, KARS1, MAP2K7, RPL18, TMUB1, SFRP4, TRGV11, MAMSTR, SPHK2, DDX4, LINC01863, MIR6778,
PCOLCE, RSRC2, SUMF1, DVL1, MAVS, MIR6750, KNTC1, SLC38A8, TGOLN2, RN7SL575P, PLOD3, NVL, ADGRA1-AS1, ZNF222, KIAA1191, TSSK4, PELP1, ZNHIT1, CDK16, GGA3, TRPV1, SLC34A1, IFRD1, MED21, DDA1,
RAB13, DDOST, ZBTB4, AGAP3, GLI1, POLR2A, MRPS7, CLTB, ELMO3, RNA5SP435, NTN5, PKHD1L1, KDELR1, ACTL6B, TMEM150B, NOP14-AS1, LDLRAD2, CIRBP-AS1, SLC75A1, RNU4ATAC16P, SF3B4, SARM1, RNA5SP432, KIF17, RN7SL262P,
ABHD8, CCT3, CR2, ST6GALNAC2, VPS72, FARP1-AS1, CISTR, RN7SL14P, ABCB8, XYLB, SEBOX, SRL, DUSP6, ZNF26, SACK1E, PRCD, ZER1, OFD1, CLK2, TRAPPC2, SNORD94, RN7SL657P, FLT3LG, RHBG, NLGN2,
RN7SL418P, LSMEM1, NRN1L, MRPS12, GPR85, RNA5SP240, GPR162, AGBL5-AS1, FAM186B, SARS2, MIR194-2HG, HCN3, TMEM256, RBM25, TMEM256-PLSCR3, MHENCR, MIR616, MIR6889, CHADL, ZNF565, MIR6784, VPS35L, GMEB2, INTS15, RHOT2,
GRIN2D, MEF2B, MIR3168, TGM1, ATP2A1, MRPL20, XCR1, SF1, PIP5K1A, DCD, TAX1BP3, RPS27, EMC6, RNY1P9, RNA5SP377, RNU6-1337P, TRGV5, KRCC1, DDIT3, RN7SL560P, MBD6, KRTCAP2, PORCN, ANKS3, DNAAF8,
SNORA40C, MIR194-2, TRIM46, MIR192, ATP2A1-AS1, ZNF287, ATG9B, SNX3, SSR2, RNU6-308P, FAM174C, SIGLEC7, CDC42BPG, CDC25B, RNU6-110P, CENPB, NOXRED1, KMT5C, CMTM6, NRXN2, ATP6V0E2, ZBTB32, E2F4, GALP, GTF3C2-AS1,
MMP25-AS1, ASPG, BPIFA1, LDLRAD1, CRABP2, GREP1, LINC02905, SPATA24, HNF1A-AS1, ROGDI, INHBE, GATA2-AS1, MIR6808, GATAD2B, LETMD1, ZNF497, RNU6-653P, UQCC6, MST1R, RNU7-40P, TDG, EHD1, RNA5SP473, SPINT1, FADS1,
TRGV4, SPSB2, SPINT1-AS1, EXOC3L1, TM9SF1, RN7SL634P, RNU6-375P, PINK1-AS, CHCT1, ALDOB, MTMR11, MIR548AY, C15orf62, CAMKK1, VTN, B3GLCT, PEDS1-UBE2V1, MIR555, PEDS1, CGREF1, RBM38, MIR6133, HNF1A, RNU6-593P, POLH-AS1,
CPED1, SPACA4, INSL3, TNFRSF6B, PEX11G, H4C15, CACNB3, ZNF566, SLC15A3, RN7SL70P, RNU6-1127P, MAGIX, ERVK9-11, RNU4ATAC12P, AGBL5, RABGGTA, PPM1G, OCEL1, RHBDL1, MXD3, RN7SL693P, SPEF1, VHLL, RPF2, ASB10,
EIF2B5, FBRS, GATA2, PKN3, LONP1, RNU6-600P, LRTM3, FABP1, CATSPERD, ABCA1, MYRF, TICAM1, MYO5A, MARCHF4, PLSCR3, TM4SF5, OXSR1, LRRC8E, ADRB2, C1orf198, IL32, RNU6-1115P, MIR1182, RNU6-517P, HSD17B14,
POU2F2, ISM2, RNU7-120P, ODAD1, TRGJP1, TRIM65, TRGV3, SLC68A1, PHC2, MIR4742, STK25, EMP3, RNU4-52P, SLC2A4, LRCH4, USP11, RN7SL594P, RN7SL737P, CENPS, RNA5SP463, TMEM265, ATP6V0E2-AS1, EDDM13, ZNF772, CENPS-CORT,
PRKAA1, RNA5SP212, ABHD1, ZNF227, LINC02235, SAXO5, AVPR2, GLIS2, ZNF84, MATCAP1, GLMP, PTPRH, KLK13, STING1, ZNF14, GCHFR, RNU6-834P, SH2D5, IPO4, LRRC75A, RPL13A, STUB1, RN7SL146P, MOGAT3, STAT2,
PKMYT1, NEIL2, PROB1, SF3A3, ZDHHC4, ADGRA1, TRGJP, KCNQ1, TAS1R3, FBXO24, RNU6-510P, MIR4443, EFNA2, ZNF529-AS1, RPS16, MPV17, TBC1D13, SUPT5H, MIR4747, EBP, RNU1-125P, ZNF506, NDUFB11, NMT2, ZNF548,
GNB2, RNU6-804P, GOLGA5, KNDC1, LACRT, NOVA2, EPS8L1, TRGV2, RBM10, SNORD32A, RNU6-1273P, CHERP, SCAMP3, ANKRD65, RNU2-43P, SCAI, ATP9A, APOF, PSKH1, RDH13, PPP6R1, VSIG1, LINC02075, SNORD33, H3C15,
SNORD34, FAM135B, RAB40C, RARA-AS1, SNORD35A, PRR14, HNRNPL, MAJIN, ERCC6L2-AS1, PLEKHB1, ARHGEF2, ERCC6L2, LINC01429, SLC30A2, RSPH6A, JMJD8, MBTPS1, TRGJ1, PLP2, PRELID1, RAB24, NTRK1, TMEM214, SHMT1, H2AC19,
PFN3, SAMD4B, GMFG, MIR6088, GATA4, ZNF230, TXNRD3, ZGPAT, TNFRSF17, COX6B2, IRAK1, MIR718, FUT2, MIR128-2, ELOVL2, ELN, DHRS13, MZB1, COQ10A, TEX14BP, SH2D2A, ARFRP1, PRAF2, TEX29, MRPL38
